# abnormal nucleosome positioning

Organism: Schizosaccharomyces pombe
Source: PomBase single-locus phenotype annotations

A cellular process phenotype observed in the vegetative growth phase of the life cycle in which nucleosome positioning is abnormal. Nucleosome positioning is the ordering of successions of nucleosomes into regular arrays so that nucleosomes are positioned at defined distances from one another.

Genes whose perturbation gives this phenotype (4):
- abo1 (ATPase histone chaperone Abo1): abo1delta (deletion, Other) PMID:26582768
- clr3 (class 2 histone deacetylase Clr3): clr3-735 (amino_acid_mutation, Not assayed or wild type, reporter gene assay) PMID:17289569
- ctt1 (catalase A): ctt1-G4BS (nucleotide_mutation, Not assayed or wild type, quantitative PCR) PMID:25122751
- gpd1 (glycerol-3-phosphate dehydrogenase Gpd1): gpd1-G4BS (nucleotide_mutation, Not assayed or wild type, quantitative PCR) PMID:25122751

Further genes annotated to more specific terms (25):
- asf1 (histone H3-H4 chaperone Asf1)
- atf1 (Atf-CREB family transcription factor Atf1)
- bqt4 (integral nuclear inner membrane protein Bqt4)
- cbp1 (ARS-binding protein Cbp1)
- clr4 (histone lysine H3-K9 methyltransferase (Suv39) Clr4)
- dbl2 (DNA recombination protein Dbl2)
- fft3 (protein Fft3)
- fkh2 (DNA-binding forkhead transcription factor Fkh2)
- hip1 (histone chaperone Hip1)
- hos2 (class 1 histone deacetylase Hos2)
- hrp1 (CENP-A chaperone, CHD family Hrp1)
- hrp3 (CHD family chromatin remodeller Hrp3)
- hst2 (histone deacetylase, Sirtuin family, NAD-dependent Hst2)
- hst4 (histone deacetylase, Sirtuin family, NAD-dependent Hst4)
- htb1 (histone H2B Htb1)
- mit1 (SHREC complex ATP-dependent chromatin remodeller Mit1)
- nap1 (histone H2A-H2B chaperone Nap1)
- pht1 (histone H2A.Z-like protein Pht1)
- pob3 (histone H2A-H2B chaperone, FACT complex subunit Pob3)
- rep2 (transcriptional activator MBF subunit Rep2)
- sfh1 (RSC complex subunit Sfh1)
- sir2 (histone deacetylase, Sirtuin family, NAD-dependent Sir2)
- spt16 (histone H2A-H2B chaperone, FACT complex subunit Spt16)
- spt6 (transcription elongation factor Spt6)
- top1 (DNA topoisomerase I)

Identifier: FYPO:0000853
Synonyms: abnormal nucleosome positioning during vegetative growth; abnormal nucleosome spacing
Parent terms: is a abnormal chromatin organization during vegetative growth
Child terms with annotated genes: abnormal nucleosome positioning in euchromatin (13); abnormal nucleosome positioning in heterochromatin (6); decreased nucleosome occupancy (14); increased nucleosome occupancy (6)
